Plasmodium CDK PfPK5 (Malaria PfPK5)
Therapeutic Target Database, literature-reported target

Gene: Malaria PfPK5
Synonyms: PfPK5; PK5; Cell division control protein 2 homolog; CRK2
Class: Kinase
Function: It is required in higher cells for entry into S-phase and mitosis. Component of the kinase complex that phosphorylates the repetitive C-terminus of RNA polymerase II. Plays a key role in the control of the eukaryotic cell cycle.

Drugs by highest clinical status
Investigative: Indirubin-5-sulfonate (inhibitor)
